# transcription-dependent tethering of RNA polymerase II gene DNA at nuclear periphery

Organism: Homo sapiens
Source: Harmonizome dataset GO Biological Process Annotations 2025
Set type: biological process
Association: gene-biological process associations from curated gene annotations
Measurement: association by literature curation

The chromosome organization process in which the DNA sequence containing a gene transcribed by RNA polymerase II is maintained in a specific location at the nuclear periphery. In S. cerevisiae, this process involves cis-acting DNA sequences such as the TATA box and upstream activating sequence (UAS) elements, trans-acting transcriptional activators, and also the 3'-UTR of the transcript. (Gene Ontology, GO_0000972)

Genes (7):
LDB2, NUP107, NUP133, NUP155, NUP98, PCID2, RNASE7

Link: http://amigo.geneontology.org/amigo/term/GO:0000972
